# RIPK2

Organism: Homo sapiens
Source: Harmonizome dataset Kinase Library Serine Threonine Kinome Atlas
Set type: kinase
Association: substrate-kinase associations from high-thorughput phosphoproteomics data
Measurement: protein phosphorylation by PSPA

receptor-interacting serine-threonine kinase 2. This gene encodes a member of the receptor-interacting protein (RIP) family of serine/threonine protein kinases. The encoded protein contains a C-terminal caspase activation and recruitment domain (CARD), and is a component of signaling complexes in both the innate and adaptive immune pathways. It is a potent activator of NF-kappaB and inducer of apoptosis in response to various stimuli. [provided by RefSeq, Jul 2008] (NCBI Entrez Gene Database, 8767)

Genes (100):
- CDK17 (cyclin dependent kinase 17)
- ARHGEF17 (Rho guanine nucleotide exchange factor 17)
- RALGAPA2 (Ral GTPase activating protein catalytic subunit alpha 2)
- DOCK6 (dedicator of cytokinesis 6)
- DENND5B (DENN domain containing 5B)
- HIF1A (hypoxia inducible factor 1 subunit alpha)
- DAPP1 (dual adaptor of phosphotyrosine and 3-phosphoinositides 1)
- MARCHF6 (membrane associated ring-CH-type finger 6)
- LOC102724334 (histone H2B type F-S-like)
- CASP9 (caspase 9)
- NCF1 (neutrophil cytosolic factor 1)
- H2BC12 (H2B clustered histone 12)
- H2BC9 (H2B clustered histone 9)
- H2BC4 (H2B clustered histone 4)
- SPEG (striated muscle enriched protein kinase)
- H2BC18 (H2B clustered histone 18)
- H2BC21 (H2B clustered histone 21)
- TUSC2 (tumor suppressor 2, mitochondrial calcium regulator)
- CA13 (carbonic anhydrase 13)
- TNS1 (tensin 1)
- SENP3 (SUMO specific peptidase 3)
- RGL1 (ral guanine nucleotide dissociation stimulator like 1)
- MYD88 (MYD88 innate immune signal transduction adaptor)
- H2BC5 (H2B clustered histone 5)
- RUNDC3A (RUN domain containing 3A)
- CRACDL (CRACD like)
- RASAL3 (RAS protein activator like 3)
- MTMR10 (myotubularin related protein 10)
- CHEK1 (checkpoint kinase 1)
- LAMTOR4 (late endosomal/lysosomal adaptor, MAPK and MTOR activator 4)
- ATG5 (autophagy related 5)
- RTTN (rotatin)
- KIR2DL4 (killer cell immunoglobulin like receptor, two Ig domains and long cytoplasmic tail 4)
- PDE4A (phosphodiesterase 4A)
- PDE4B (phosphodiesterase 4B)
- PDE4C (phosphodiesterase 4C)
- KCNAB2 (potassium voltage-gated channel subfamily A regulatory beta subunit 2)
- KCNAB1 (potassium voltage-gated channel subfamily A regulatory beta subunit 1)
- PRKCH (protein kinase C eta)
- RAB18 (RAB18, member RAS oncogene family)
- SON (SON DNA and RNA binding protein)
- HTT (huntingtin)
- SACK1H (scaffolding CK1 anchoring protein H)
- SACK1B (scaffolding CK1 anchoring protein B)
- ARAP3 (ArfGAP with RhoGAP domain, ankyrin repeat and PH domain 3)
- DNAJC8 (DnaJ heat shock protein family (Hsp40) member C8)
- MAPKAP1 (MAPK associated protein 1)
- FARP2 (FERM, ARH/RhoGEF and pleckstrin domain protein 2)
- S1PR1 (sphingosine-1-phosphate receptor 1)
- PDE4D (phosphodiesterase 4D)
- ITGA4 (integrin subunit alpha 4)
- DOCK2 (dedicator of cytokinesis 2)
- RGCC (regulator of cell cycle)
- SKI (SKI proto-oncogene)
- SH2D4B (SH2 domain containing 4B)
- HIPK2 (homeodomain interacting protein kinase 2)
- ZNF624 (zinc finger protein 624)
- ECH1 (enoyl-CoA hydratase 1)
- RACK1 (receptor for activated C kinase 1)
- STK11 (serine/threonine kinase 11)
- PLCG2 (phospholipase C gamma 2)
- P2RX3 (purinergic receptor P2X 3)
- MOB1B (MOB kinase activator 1B)
- MOB1A (MOB kinase activator 1A)
- PTPN12 (protein tyrosine phosphatase non-receptor type 12)
- XRCC6 (X-ray repair cross complementing 6)
- SERPINB9 (serpin family B member 9)
- ZNF384 (zinc finger protein 384)
- BCL2L11 (BCL2 like 11)
- FERMT3 (FERM domain containing kindlin 3)
- PLD2 (phospholipase D2)
- DOCK7 (dedicator of cytokinesis 7)
- PDE7A (phosphodiesterase 7A)
- RBM28 (RNA binding motif protein 28)
- SYNM (synemin)
- GAB1 (GRB2 associated binding protein 1)
- ZNF391 (zinc finger protein 391)
- ZFP36 (ZFP36 zinc finger CCCH-type)
- MAP4K1 (mitogen-activated protein kinase kinase kinase kinase 1)
- PPIP5K2 (diphosphoinositol pentakisphosphate kinase 2)
- NET1 (neuroepithelial cell transforming 1)
- DNAH3 (dynein axonemal heavy chain 3)
- BRPF1 (bromodomain and PHD finger containing 1)
- LUZP1 (leucine zipper protein 1)
- MYO10 (myosin X)
- RASSF1 (Ras association domain family member 1)
- SETD1A (SET domain containing 1A, histone lysine methyltransferase)
- NXF1 (nuclear RNA export factor 1)
- CASK (calcium/calmodulin dependent serine protein kinase)
- RNF19A (ring finger protein 19A, RBR E3 ubiquitin protein ligase)
- NFATC2IP (nuclear factor of activated T cells 2 interacting protein)
- UNC119B (unc-119 lipid binding chaperone B)
- KIF4A (kinesin family member 4A)
- DLG5 (discs large MAGUK scaffold protein 5)
- STARD13 (StAR related lipid transfer domain containing 13)
- BLVRA (biliverdin reductase A)
- DLG1 (discs large MAGUK scaffold protein 1)
- UBR5 (ubiquitin protein ligase E3 component n-recognin 5)
- GSTP1 (glutathione S-transferase pi 1)
- ZFP36L2 (ZFP36 like 2 zinc finger CCCH-type)
